Organism: Homo sapiens
Source: Enrichr library DepMap WG CRISPR Screens Sanger CellLines 2019
Set type: genes whose CRISPR knockout reduces the fitness of a cancer cell line
Resource: https://depmap.org/

Genes (776):
ELP5, MAP1LC3B, SLC31A1, TYW2, IER3IP1, MTO1, NMT1, NDUFV2, MRPS9, TBL1XR1, SRP72, MRPS5, NSUN4, C1QBP, MRPL53, DENND10, PRKAR1A, DHX30, MRPL49, NOSIP, PQBP1, MRPS17, METAP1, GTPBP8, COX5B,
VPS13A, WDR59, AKIRIN1, EPC1, EIF4G2, COX16, MTPAP, FAM50A, STOML2, DYDC1, ZNF559, NXT1, NOP2, CDAN1, SYVN1, REXO2, SMAD4, FTSJ3, MTG2, SUCLA2, CDK4, PSMG2, ISCA2, TRIM43, MRPS22,
TLK2, TSFM, APOOL, PPP1R15B, CHD2, ALG10B, RPE65, SLC6A8, RWDD4, AASDHPPT, LAMTOR4, NOP53, LGALS9C, SERBP1, MRPL55, MRPL40, ADAR, RNF145, RANBP1, MPV17L2, MRM3, MRGPRX3, CLASRP, ATP5F1B, THAP11,
NDUFAF1, ACTB, TUBG2, PDE12, PTK2, ECSIT, HSBP1, TRNAU1AP, MT1A, FDXR, SCO2, ATP5PB, MED26, SNRPC, COQ4, MRPL22, KDM8, C12orf75, RPL36AL, SSBP1, TEFM, NDUFS2, SDHB, RRP36, MIEF1,
PYURF, DHRSX, ANAPC15, UQCRC2, ATP5PD, SMG7, COPS3, WNT6, LAMTOR1, TBP, NDUFB4, DNM1L, DRD5, SLC25A46, TRAM1L1, COXFA4, AHCYL1, ZNF212, ATL2, DPPA3, ZC3H18, SETD2, KPNA2, MRPS31, METTL17,
PTDSS1, NDUFS5, ZNHIT6, SPOP, EEF1G, TFAM, PPAT, ASPM, AURKAIP1, DYNLL1, H2AC18, CSTF1, NDUFA13, ARID2, KRTAP12-4, BUD13, MRPL41, HIKESHI, MRM2, GTF2IRD2B, PLG, GADD45GIP1, GTF2H3, H4C7, MLLT3,
SFSWAP, SASS6, TFB2M, YWHAZ, NDUFS4, POLR1D, IDI1, ATMIN, H2AC12, PGS1, LAMTOR2, HSPD1, NXF2, AKT1, ATP5ME, NASP, ATP5F1C, CCDC174, FAM91A1, SEC16A, MSMO1, ATAD3A, FECH, SKAP2, TRAPPC13,
BDP1, WBP1, NFYB, DIDO1, TOMM20, POU5F1, MAU2, RRAGA, NCKAP5L, UPK3BL1, VMA22, TFB1M, NDUFB1, PNKP, CCDC158, STRADB, PPRC1, UBAP2L, ZC3H3, CTU2, OIP5, YEATS4, TRIM37, CTU1, CHORDC1,
UQCRQ, SLC4A7, RIC1, CHCHD3, CCND2, CDIN1, DDX28, MAGEA2, MIOS, MRPS18C, MRPL57, EAPP, MLST8, NELFE, TIMM17A, VTI1B, NDUFS8, FBXL5, AHCY, LPCAT3, TM2D1, H3C11, AP1S2, NDUFB5, SPAG5,
CARS2, NARS2, EMC1, RNF103-CHMP3, EMC2, ZNF141, DMAC1, CMC1, LEMD2, TADA2B, RBM26, MRPS27, CDS2, DDX3X, ATAD5, WNK1, RPN1, EIF4B, BAK1, NCKAP1, MRPL11, PRAMEF22, TSC22D2, CMTR1, RNF168,
MIMS1, VCX2, MAD1L1, NDUFAF3, TMX2, ATP5PO, SEC62, NDUFA7, COX5A, EMC3, PITRM1, MRPL38, FNTB, CDK6, METTL1, CD8B, SAMD9L, MRPS30, GTPBP10, YWHAG, MRPL58, LGI1, ARF1, NIPBL, PRCC,
ZNF574, ELP2, CDK12, CYFIP1, NUTM2F, NRDC, CELSR2, RPUSD4, CDK5, FXN, PSG2, TMEM61, MRPL52, BAP1, ACTR3C, SMS, MRPS6, LDAH, TRUB2, DHPS, GET1, TRMT6, MED8, SNAPIN, EIF1AY,
PPIL1, EARS2, EBLN1, NDUFV1, RPL26L1, PAF1, NDUFA9, OXA1L, RSPH10B2, MRPL54, PIP5K1A, GOLT1B, CIMIP2A, UBE2J2, NDOR1, HMGB3, COQ3, MICOS10, MCAT, VBP1, LCE5A, MUL1, RNF139, KMT2A, GNB1L,
CENPT, DIP2B, SCYL1, SHQ1, LIAS, SURF6, CEPT1, SRP14, VPS52, HNRNPM, HSP90B1, NDUFA8, SCARF1, COX7C, EHMT2, WARS2, ANXA13, NBAS, AARS2, MOB4, MIX23, LMBR1L, COQ5, LCE2B, CYC1,
PPP1CA, SNX13, MRPS11, CCNL1, CDK2, LIMS4, XRN1, LMO7DN, GATC, RPN2, MOCS3, CCAR1, CRLS1, NDUFC2, MRPL23, EIF3L, ELP6, SUPT4H1, GET4, MMGT1, MRPL30, MTFMT, ISCA1, SLC30A9, URM1,
INTS5, TSEN54, NACA, NDUFAF5, MTIF3, FDX1, MRPS12, ARPC2, CAB39, EIF4G1, PTPMT1, CNOT1, RFC1, ACLY, XPO7, BTAF1, ASCC3, CCDC86, TIMCC, BCS1L, PDE6H, DHX33, UQCRC1, ANLN, ZNF730,
FMC1-LUC7L2, KTI12, DDX11, MRPL28, GMNN, KRTAP19-6, SRPRB, THRAP3, EXTL3, DNAJC9, DPCD, DPY30, BTBD7, LAGE3, PDSS1, NAA25, NOP9, ZMAT5, CAD, ZNF285, NQO1, UFL1, PFDN1, BTF3, VPS16,
KRTAP4-8, MRPS26, POC1A, SVBP, HSD17B4, OSBP, DDX19A, CEP85, HCCS, NDUFS7, NME6, GTF3C3, NRBF2, METAP2, CPAMD8, ARPC3, COX4I1, FAM25A, MRPS28, GFM2, TRIM72, COX10, MARCHF6, LARS2, ACAD9,
GTF3C4, IPO9, MAPKAP1, TELO2, COQ7, RNASEK, MRPS35, MRPS23, CRIPTO, COX14, FOXK1, KDM1A, GFER, ZRANB2, MED29, MRPL48, COG3, SIGLEC11, PIK3CA, FASTKD4, H4C11, SREK1, MVD, MTG1, RBM5,
PRORP, ARL8B, FAF2, TMEM126B, TAS2R46, PRDM10, BAZ1B, GET3, AMD1, FAM120A2P, MRPL21, SDHD, MTERF4, COX6B1, LCE3D, TPRKB, MRPL9, CDIPT, ATAD2, MPHOSPH8, MRPL33, BPTF, IBA57, BIRC6, DLST,
DPAGT1, MEN1, HIGD2A, AIFM1, PTMA, FAHD2B, RICTOR, PDCD5, SARS2, LCA5L, DNAJC30, RAB10, MRPL2, TSEN2, PARS2, LIG3, MRPL37, H3C15, NDUFB7, UBE2G2, MBTD1, KRT86, SKP2, SLC25A38, PITPNB,
NDUFS1, MRPS15, MRPL3, NDUFC1, MRPL47, COX6C, TUFM, MRPS33, PRAMEF11, SEC63, TRMT61A, COX20, TAF1D, MRPL27, CXXC1, VPS13D, CFL1, MARS2, E4F1, MRPL14, STIL, TARS2, YARS2, SCAF1, MED1,
NGRN, PLCE1, PPP2CA, ARL6IP6, SLC25A5, MRPL45, MRPL17, RTTN, YES1, MRPS7, GPHRB, NAF1, FDPS, VPS29, IGLON5, SUGT1, ASH2L, COX19, GLRX5, ZNF468, MRPL46, RRAGC, GFM1, HEATR5B, VDAC2,
ATP5MGL, NDUFA11, MCTS1, AP1G1, UQCR10, PPP1R14B, WDR55, TMEM258, TTF2, COMMD3, UBE2D4, CNTNAP3B, SRSF6, MRPL12, NDUFAB1, UBA6, MRPL16, PGK1, NDUFA12, ALG13, NEK1, DMAC2, NDUFA3, GTF2H2, TTC4,
NDUFS3, NOL11, MRE11, ESCO2, SNAP23, COA5, NDUFAF4, CASTOR3P, H2AC20, ENPP2, LSM14A, TIMM50, POU5F1B, VPS35, NDUFAF8, VPS37A, VPS72, AGAP6, ACO2, VHL, MRPS2, MRPL15, MRPS34, ALDH9A1, TRPM7,
MRPL24, MRPL4, MRPS25, ASIC1, MRPL10, ACIN1, HPCAL1, MRPS18A, MCMBP, ARFRP1, GOT2, SGF29, HSCB, TIMMDC1, ZNF431, NUP58, CTPS1, MRPL32, TWNK, TBCC, PA2G4, NAIP, STRIP1, VPS45, COX11,
DNLZ, EAF1, MRPS24, NDUFA6, RTCB, MTIF2, SCGB1C1, SLIRP, KIF14, TIMM23, ING3, WDR24, OGDH, KAT5, ATP1B3, HOXA9, POLR2M, PTCD3, YIPF5, NDUFA5, FBXL12, MRPL44, COQ2, MRPL19, PRPF39,
RBSN, TPI1, TCERG1, TWIST1, MT1B, YWHAE, ACTR3, FASN, FCGR1A, TM2D2, MCL1, CTDNEP1, FARS2, SART1, LUC7L2, CCNB1, USE1, BOLA3, H2AC7, CDCA5, NFU1, EIF3K, RMND1, DOHH, DCP2,
REV3L, NDUFA10, KMT2B, ERAL1, GRSF1, RPL10, LGALS9, MTRF1L, AIRIM, MRPL50, TMEM242, FDFT1, MRPS16, LSM10, H2AC19, PNISR, PFN1, YME1L1, TIMM22, KLHL38, TOMM70, EXT2, UBA5, GATB, DNMT1,
EXOSC1, CDH23, VMA12, ELAVL1, YY1, LARP7, CD3D, WDR74, DDX55, LENG8, NELFA, KRT8, RPS6KB1, ZNF705G, PRKRA, LRPPRC, DNAJA1, NDUFB6, NDUFB8, NAA38, HIRA, MRPL20, TADA3, DOT1L, INSIG1,
CYCS, BRPF1, EIF2B1, PARL, RPS19BP1, FH, SLC25A26, NFE2L3, CATSPERT, UFC1, HAPLN2, GAR1, SINHCAF, NUMA1, NDUFS6, PRAC1, PAXBP1, FASTKD5, ORC5, MRPL43, MYO1G, RPAIN, PSMD8, PCNT, POLRMT,
TDG

Gene set: HGC-27
